histone H4 methyltransferase activity
Rattus norvegicus, Gene Ontology annotations

Catalysis of the reaction: Catalysis of the reaction: S-adenosyl-L-methionine + a histone H4 = S-adenosyl-L-homocysteine + a methylated histone H4. Histone methylation generally occurs on either an arginine or a lysine residue.

Identifier: GO:0140939
Synonyms: histone H4 methylase activity; histone H4 methylation
Parent terms: is a histone methyltransferase activity
Child terms with annotated genes: histone H4K20 methyltransferase activity (10); histone H4R3 methyltransferase activity (5); histone H4K12 methyltransferase activity (1)
Aspect: molecular function
Evidence codes: IEA electronic annotation; ISO sequence orthology

Genes annotated directly (3):
- Prmt7 (protein arginine methyltransferase 7): enables, IEA; ISO
- Prmt8 (protein arginine methyltransferase 8): enables, ISO
- Smyd3 (SET and MYND domain containing 3): enables, IEA; ISO

Further genes annotated to more specific terms (15):
Hemk2, Kmt5a, Kmt5al1, Kmt5b, Kmt5c, Nsd1, Prdm6, Prdm9, Prmt1, Prmt3, Prmt5, Prmt6, Setd4, Smyd5, Tp53bp1
